Organism: Gallus gallus
Source: Gene Ontology annotations
Aspect: molecular function
Evidence codes: IEA electronic annotation

Genes annotated directly: enables, IEA (4):
KDM1A, KDM3A, KDM3B, KDM7A

GO term: histone H3K9me/H3K9me2 demethylase activity
Catalysis of the removal of a methyl group from a di or a monomethyl-lysine residue at position 9 of the histone H3 protein. This is a dioxygenase reaction that is dependent on Fe(II) and 2-oxoglutarate.
Identifier: GO:0140683
Synonyms: histone H3-di/monomethyl-lysine-9 demethylase activity
Parent terms: is a 2-oxoglutarate-dependent dioxygenase activity; is a histone H3K9 demethylase activity
